Organism: Homo sapiens
Source: MSigDB 2026.2.Hs, KEGG MEDICUS pathways

Members (32):
ACTN1, ACTN4, FERMT1, FERMT2, FERMT3, FLNA, FLNB, ITGA6, ITGB1, LAMA1, LAMA2, LAMA3, LAMA4, LAMA5, LAMB1, LAMB2, LAMB3, LAMB4, LAMC1, LAMC2, LAMC3, LIMS1, LIMS2, PARVA, PARVB,
PARVG, PTK2, PXN, SRC, TLN1, TLN2, VCL

Gene list: KEGG_MEDICUS_REFERENCE_INTEGRIN_ALPHA6BETA1_SIGNALING
Pathway Definition from KEGG: LAM -> ITGA6+ITGB1 -> (Adaptor,FAK,Src). Integrin alpha6beta1 signaling. Pathway ID: N01991. Pathway type: Reference. Pathway class: nt06548 Integrin signaling.
Exact source: N01991
